subtelomeric heterochromatin formation (GO:0031509)
Homo sapiens, miEAA, GO Annotations indirect mature

microRNAs (142):
- hsa-let-7a-5p
- hsa-let-7b-5p
- hsa-let-7c-5p
- hsa-let-7e-5p
- hsa-miR-101-3p
- hsa-miR-101-5p
- hsa-miR-103a-3p
- hsa-miR-106b-5p
- hsa-miR-1224-3p
- hsa-miR-1236-3p
- hsa-miR-124-3p
- hsa-miR-125a-3p
- hsa-miR-126-3p
- hsa-miR-1260a
- hsa-miR-1260b
- hsa-miR-1273h-5p
- hsa-miR-129-5p
- hsa-miR-130b-3p
- hsa-miR-137-3p
- hsa-miR-138-5p
- hsa-miR-144-3p
- hsa-miR-149-3p
- hsa-miR-150-5p
- hsa-miR-155-5p
- hsa-miR-15a-5p
- hsa-miR-15b-5p
- hsa-miR-16-5p
- hsa-miR-17-5p
- hsa-miR-183-5p
- hsa-miR-185-5p
- hsa-miR-186-5p
- hsa-miR-193b-3p
- hsa-miR-195-5p
- hsa-miR-199a-5p
- hsa-miR-200a-3p
- hsa-miR-200b-3p
- hsa-miR-200c-3p
- hsa-miR-20a-5p
- hsa-miR-20b-5p
- hsa-miR-21-5p
- hsa-miR-214-3p
- hsa-miR-217-5p
- hsa-miR-218-5p
- hsa-miR-223-3p
- hsa-miR-24-3p
- hsa-miR-25-3p
- hsa-miR-26a-5p
- hsa-miR-26b-5p
- hsa-miR-27a-3p
- hsa-miR-30a-5p
- hsa-miR-30b-3p
- hsa-miR-30b-5p
- hsa-miR-30c-1-3p
- hsa-miR-30c-2-3p
- hsa-miR-30c-5p
- hsa-miR-30d-5p
- hsa-miR-30e-5p
- hsa-miR-3150b-3p
- hsa-miR-320a-3p
- hsa-miR-320c
- hsa-miR-320e
- hsa-miR-331-3p
- hsa-miR-340-3p
- hsa-miR-342-5p
- hsa-miR-346
- hsa-miR-34a-5p
- hsa-miR-3679-3p
- hsa-miR-3689a-3p
- hsa-miR-3689b-3p
- hsa-miR-3689c
- hsa-miR-3929
- hsa-miR-421
- hsa-miR-424-5p
- hsa-miR-4269
- hsa-miR-4284
- hsa-miR-429
- hsa-miR-4478
- hsa-miR-450a-5p
- hsa-miR-4514
- hsa-miR-4524a-3p
- hsa-miR-4524a-5p
- hsa-miR-4524b-5p
- hsa-miR-4651
- hsa-miR-4664-5p
- hsa-miR-4692
- hsa-miR-4697-3p
- hsa-miR-4728-5p
- hsa-miR-4737
- hsa-miR-4742-5p
- hsa-miR-4747-5p
- hsa-miR-4784
- hsa-miR-4790-3p
- hsa-miR-484
- hsa-miR-485-5p
- hsa-miR-490-3p
- hsa-miR-494-3p
- hsa-miR-497-5p
- hsa-miR-498-5p
- hsa-miR-503-5p
- hsa-miR-5196-5p
- hsa-miR-519d-3p
- hsa-miR-532-3p
- hsa-miR-5580-3p
- hsa-miR-5583-3p
- hsa-miR-608
- hsa-miR-615-3p
- hsa-miR-646
- hsa-miR-6505-5p
- hsa-miR-6507-5p
- hsa-miR-665
- hsa-miR-6715b-5p
- hsa-miR-6737-5p
- hsa-miR-6742-5p
- hsa-miR-6747-5p
- hsa-miR-6779-5p
- hsa-miR-6780a-5p
- hsa-miR-6785-5p
- hsa-miR-6788-5p
- hsa-miR-6799-5p
- hsa-miR-6812-5p
- hsa-miR-6819-5p
- hsa-miR-6838-5p
- hsa-miR-6865-3p
- hsa-miR-6871-5p
- hsa-miR-6883-5p
- hsa-miR-6884-5p
- hsa-miR-7-1-3p
- hsa-miR-7-2-3p
- hsa-miR-7-5p
- hsa-miR-708-5p
- hsa-miR-7106-5p
- hsa-miR-766-3p
- hsa-miR-7850-5p
- hsa-miR-7851-3p
- hsa-miR-7977
- hsa-miR-887-5p
- hsa-miR-890
- hsa-miR-92a-2-5p
- hsa-miR-92b-3p
- hsa-miR-93-5p
- hsa-miR-935
- hsa-miR-98-5p
